Transforming growth factor beta 3 (TGFB3)
Therapeutic Target Database, clinical trial target

Gene: TGFB3
Synonyms: Transforming growth factor beta-3 proprotein; Transforming growth factor beta-3; TGF-beta-3; Latency-associated peptide
Class: Growth factor
Function: Transforming growth factor beta-3 proprotein: Precursor of the Latency-associated peptide (LAP) and Transforming growth factor beta-3 (TGF-beta-3) chains, which constitute the regulatory and active subunit of TGF-beta-3, respectively.

Drugs by highest clinical status
Phase 3: Avotermin (modulator)
